Disease: acrodermatitis
Species: Xenopus laevis
Database: Alliance of Genome Resources disease annotations
Description: A dermatitis that selectively affects the hands and feet.
Identifier: DOID:2722
Synonyms: acrodermatitides; Acrodermatitis Papulosa Infantum; Acropapulo Vesicular Syndrome; acropapulo-vesicular syndromes; childhood papular acrodermatitides; Childhood Papular Acrodermatitis
Parent terms: is a dermatitis; is a Skin Abnormalities
Child terms with annotated genes: acrodermatitis enteropathica (1)
Evidence codes: IEA electronic annotation

Associated genes (2):
- ccl20.L (C-C motif chemokine ligand 20 L homeolog): marker via orthology, IEA based on CCL20 (Hsa)
- ccl20.S (C-C motif chemokine ligand 20 S homeolog): marker via orthology, IEA based on CCL20 (Hsa)

Further genes annotated to more specific terms (1):
slc39a4.S
